Relations of Homo sapiens ZMAT3 in curated interaction databases, through Pathway Commons

ZMAT3 interacts with ACTA2 (IntAct/BioGRID) [PMID 26186194, 28514442, 33961781]; AGO2 (IntAct) [PMID 23085987]; APP (BioGRID) [PMID 21832049]; CNOT6 (BioGRID) [PMID 24469038]; DCAF17 (IntAct/BioGRID) [PMID 26186194, 28514442, 33961781]; DHX9 (IntAct/BioGRID) [PMID 18519039]; DICER1 (BioGRID) [PMID 26186194]; ELAVL1 (BioGRID) [PMID 19322201]; EMC2 (IntAct/BioGRID) [PMID 26496610]; EZH2 (BioGRID) [PMID 27634302]; FTO (IntAct/BioGRID) [PMID 26186194, 28514442, 33961781]; HNRNPA2B1 (IntAct/BioGRID) [PMID 18519039]; ISCA1 (IntAct/BioGRID) [PMID 26186194, 28514442]; MMGT1 (IntAct/BioGRID) [PMID 26496610]; PRKRA (IntAct/BioGRID) [PMID 25416956]; RIOK3 (IntAct/BioGRID) [PMID 26496610]; SAMHD1 (IntAct/BioGRID) [PMID 26496610]; SF3A1 (BioGRID) [PMID 26186194]; SIAH1 (IntAct/BioGRID) [PMID 25416956]; SMARCA2 (BioGRID) [PMID 20460684]; SNW1 (BioGRID) [PMID 12840015]; STAU1 (IntAct/BioGRID) [PMID 25416956]; SUMO2 (BioGRID) [PMID 19394292]; SUPV3L1 (IntAct/BioGRID) [PMID 26186194, 28514442]; TARBP2 (IntAct/BioGRID) [PMID 26186194, 28514442, 32296183, 34133714].
ZMAT3 interacts with TRIM25 (IntAct) [PMID 20064372]; UBE2I (BioGRID) [PMID 34133714].